GO term: vascular endothelial growth factor binding
Species: Homo sapiens
Database: Gene Ontology annotations
Description: Binding to a vascular endothelial growth factor.
Identifier: GO:0038085
Synonyms: VEGF binding
Parent terms: is a growth factor binding
Aspect: molecular function
Evidence codes: IBA biological aspect of ancestor; IDA direct assay; IEA electronic annotation; IPI physical interaction

Genes annotated directly (5):
- NRP1 (neuropilin 1): enables, IPI with VEGFA PMID:24401374; IBA; IEA
- PDGFRA (platelet derived growth factor receptor alpha): enables, IPI with VEGFA PMID:17470632; IEA
- PDGFRB (platelet derived growth factor receptor beta): enables, IPI with VEGFA PMID:17470632; IEA
- KDR (kinase insert domain receptor): enables, IPI with VEGFA PMID:20660291; IPI with VEGFA PMID:25825981
- FBXW7-AS1 (FBXW7 antisense RNA 1): enables, IDA PMID:24465725
